# Itaconate Response iModulon

Organism: Staphylococcus aureus USA300
Source: iModulonDB, dataset staph_precise165
Method: independent component analysis of an RNA expression compendium
Expression variance explained: 0.39%

Member genes:
- orf010 (USA300HOU_RS00185): hypothetical protein [Function unknown]
- USA300HOU_RS00190: hypothetical protein
- USA300HOU_RS00260: hypothetical protein
- USA300HOU_RS15690
- USA300HOU_RS00785: hypothetical protein
- yeaO (USA300HOU_RS01225): hypothetical protein [Function unknown]
- USA300HOU_RS01930: hypothetical protein
- yciC (USA300HOU_RS02265): cobalamin synthesis protein CobW [Function unknown]
- USA300HOU_RS03740: hypothetical protein
- USA300HOU_RS03745: hypothetical protein [Function unknown]
- USA300HOU_RS04325: hypothetical protein
- USA300HOU_RS04510: DUF368 domain-containing protein [Function unknown]
- USA300HOU_RS05730: hypothetical protein
- USA300HOU_RS05845: hypothetical protein
- USA300HOU_RS08025: hypothetical protein
- USA300HOU_RS09565: hypothetical protein
- USA300HOU_RS10430: hypothetical protein
- USA300HOU_RS10820: hypothetical protein
- USA300HOU_RS11280: hypothetical protein
- USA300HOU_RS15815
- USA300HOU_RS11790: hypothetical protein
- USA300HOU_RS11935: hypothetical protein
- USA300HOU_RS12245: hypothetical protein
- moaC (USA300HOU_RS12315): cyclic pyranopterin monophosphate synthase MoaC [Coenzyme transport and metabolism]

Function: Other
Category: functional
